microRNA set: negative regulation of endothelial cell-matrix adhesion via fibronectin (GO:1904905)
Species: Mus musculus
Database: miEAA, GO Annotations indirect mature

microRNAs (7):
- mmu-miR-186-5p
- mmu-miR-329-3p
- mmu-miR-362-3p
- mmu-miR-466f-3p
- mmu-miR-466i-3p
- mmu-miR-466m-3p
- mmu-miR-466o-3p
